COR-L279
Homo sapiens, Enrichr library DepMap CRISPR GeneDependency CellLines 2023

Set type: genes whose CRISPR knockout reduces the fitness of a cancer cell line
Resource: https://depmap.org/

Genes (238):
DMRTA2, OR4C46, PSMF1, SOCS5, BRI3, ATP5PO, PTAR1, NFYA, JAZF1, MLX, ARID3B, WDR73, UMPS, HNRNPA1L2, EXOC7, TOR2A, CHTF8, FAM25A, RBSN, KAT2A, NOS1AP, CTRB2, MAP1LC3B, MCRIP2, CLPB,
PSRC1, PRDX2, NSMCE4A, ARHGEF5, B3GNT6, COX6B1, ADAM11, STARD7, STAMBP, CEP55, PXN, MED7, MYBL2, LRRC37B, MAPRE1, ATP5MG, GALT, E2F3, PHF23, CUL2, GJB5, UXS1, P4HTM, NXT1, PRR30,
UBOX5, CACYBP, FTCD, PFAS, ITGB5, ATXN7L3, BET1, MAF1, ARF6, OR7G2, PCNX3, HOMER3, YME1L1, SACK1C, CIT, DAXX, AK2, SAMD4A, RASSF5, COXFA4, DCAF15, EGLN2, METTL15, MRPL15, ENSA,
PNKP, RNF212B, SHLD1, SLC4A5, POLR1D, PRORP, TLN1, GZMH, NACA2, TRIM28, COA7, CNOT7, HCRTR1, IFITM2, RSPH9, LYSMD1, NCR2, KMT5B, CCDC144A, CEP131, KRTAP5-1, CDC25A, YJEFN3, IPPK, CD5,
CWC25, PTTG1, OR9A2, TNNT2, MEN1, FOXM1, RSRC2, DEFB129, NAMPT, SHISA5, HAX1, KMT2D, THOC6, MYO1H, OR1D5, SRD5A3, BRD7, TACC3, PDCD6, TBC1D28, DNAJA1, REV3L, OR8A1, MOGS, VPS54,
HSBP1, RALA, PI4KB, SMS, TEN1, SDHB, PTGER4, COX6C, RPE65, POT1, ARID1A, PTPN1, CHTF18, SNRNP48, PTGDR, SLC16A1, AHNAK, STXBP1, CACNB3, CD276, HELZ2, KCNA10, DUXA, UNC45A, METTL5,
MCMBP, CAD, LPCAT3, RGP1, GPR132, SLC9A3, DNAJC19, VPS52, ZNF706, SPAG5, BCAR1, GOLGA8R, UBAP2L, ITPR3, PYM1, RCC1L, NDUFA13, RBM33, SLC25A33, EXOC8, LCE1B, TSPYL5, SDHA, SSBP3, NME2,
CPAMD8, TCHP, PNISR, SLC39A10, COG2, PPIH, CMC1, ZNF143, CITED4, BCL2L2, INS, LDHD, MYH6, GRK7, ATIC, RELA, TSPAN11, FOXA1, STN1, SLC25A5, OR1E2, DYNLT4, RAC3, NCOA4, SLC30A9,
FPGS, OR4K1, AGAP9, H2BC3, LGALS9B, TIMM8A, SLC2A1, FLOT1, SINHCAF, SLC16A5, PEF1, FRS3, PHF12, TSC22D2, PTK2, VPS45, WSB2, FAM181A, PARS2, MIX23, AQP7, MRPS27, NLRP4, PRRC2A, MRPS35,
GMNN, OR10A4, UBE2Q1, MYO15A, CCDC43, TDG, MAPK1IP1L, SEPHS2, KRAS, NSUN4, DLST, RASA4, USE1
